Organism: Homo sapiens
Source: Gene Ontology annotations
Aspect: biological process
Evidence codes: IEA electronic annotation

Genes annotated directly (2):
- PRKAR2B (protein kinase cAMP-dependent type II regulatory subunit beta): involved in, IEA
- SOD1 (superoxide dismutase 1): involved in, IEA

GO term: response to antipsychotic drug
Any process that results in a change in state or activity of a cell or an organism (in terms of movement, secretion, enzyme production, gene expression, etc.) as a result of an antipsychotic drug stimulus. Antipsychotic drugs are agents that control agitated psychotic behaviour, alleviate acute psychotic states, reduce psychotic symptoms, and exert a quieting effect.
Identifier: GO:0097332
Parent terms: is a response to chemical
